VSNL1
Homo sapiens, miEAA, NPInter mature

microRNAs (102):
- hsa-miR-489-3p
- hsa-miR-493-3p
- hsa-miR-381-3p
- hsa-miR-124-3p
- hsa-miR-3116
- hsa-miR-642a-5p
- hsa-miR-21-3p
- hsa-miR-22-3p
- hsa-miR-492
- hsa-miR-19b-1-5p
- hsa-miR-19a-3p
- hsa-miR-3180-3p
- hsa-miR-181b-5p
- hsa-miR-23c
- hsa-miR-181d-5p
- hsa-miR-23b-3p
- hsa-miR-520e-3p
- hsa-miR-1-3p
- hsa-miR-3140-3p
- hsa-miR-224-3p
- hsa-miR-1290
- hsa-miR-16-2-3p
- hsa-miR-4289
- hsa-miR-202-3p
- hsa-miR-3119
- hsa-miR-520a-3p
- hsa-miR-23a-3p
- hsa-miR-204-5p
- hsa-miR-181a-2-3p
- hsa-miR-4458
- hsa-miR-4260
- hsa-miR-195-3p
- hsa-miR-526b-3p
- hsa-miR-27b-3p
- hsa-miR-4500
- hsa-miR-137-3p
- hsa-miR-589-3p
- hsa-miR-211-5p
- hsa-miR-107
- hsa-miR-143-3p
- hsa-miR-2052
- hsa-miR-1301-3p
- hsa-miR-3182
- hsa-miR-590-3p
- hsa-miR-1252-5p
- hsa-miR-203a-3p
- hsa-miR-613
- hsa-miR-664a-3p
- hsa-miR-106a-3p
- hsa-miR-19b-2-5p
- hsa-miR-300
- hsa-miR-149-3p
- hsa-miR-196a-3p
- hsa-miR-4310
- hsa-miR-1265
- hsa-miR-18b-3p
- hsa-miR-520d-3p
- hsa-miR-196b-3p
- hsa-miR-369-3p
- hsa-miR-4307
- hsa-miR-2113
- hsa-miR-4287
- hsa-miR-323a-3p
- hsa-miR-506-3p
- hsa-miR-1207-3p
- hsa-miR-657
- hsa-miR-3143
- hsa-miR-455-3p
- hsa-miR-130b-3p
- hsa-miR-148b-3p
- hsa-miR-555
- hsa-miR-148a-3p
- hsa-miR-206
- hsa-miR-218-1-3p
- hsa-miR-380-3p
- hsa-miR-548p
- hsa-miR-599
- hsa-miR-147a
- hsa-miR-655-3p
- hsa-miR-554
- hsa-miR-675-3p
- hsa-miR-200c-3p
- hsa-miR-98-5p
- hsa-miR-623
- hsa-miR-10a-3p
- hsa-miR-505-3p
- hsa-miR-222-3p
- hsa-miR-152-3p
- hsa-miR-374c-5p
- hsa-miR-7-2-3p
- hsa-miR-3173-3p
- hsa-miR-1179
- hsa-miR-940
- hsa-miR-7-1-3p
- hsa-miR-410-3p
- hsa-miR-188-3p
- hsa-miR-586
- hsa-miR-103a-2-5p
- hsa-miR-935
- hsa-miR-4282
- hsa-miR-466
- hsa-miR-130a-3p
